Organism: Mus musculus
Source: Enrichr library MGI Mammalian Phenotype 2017
Set type: genes associated with a phenotype

Genes (21):
Ank, Bmp7, Ccp110, Dlx2, Ednra, Eya1, Fgf9, Fgfr3, Foxi1, Hectd1, Isl1, Tbx1, Otx2, Phex, Pou3f4, Prkra, Satb2, Scube3, Tbx15, Tcof1, Twist1

Gene set: MP:0005272 abnormal temporal bone morphology
